Set: toxin transport
Species: Homo sapiens
Database: Harmonizome dataset GO Biological Process Annotations 2015
Description: The directed movement of a toxin into, out of or within a cell, or between cells, by means of some agent such as a transporter or pore. (Gene Ontology, GO_1901998)
Link: http://amigo.geneontology.org/amigo/term/GO:1901998
Set type: biological process

Genes (33):
- ABCG1 (ATP binding cassette subfamily G member 1)
- ANTXR2 (ANTXR cell adhesion molecule 2)
- ARID1A (AT-rich interaction domain 1A)
- BNIP3 (BCL2 interacting protein 3)
- CASP1 (caspase 1)
- CCT2 (chaperonin containing TCP1 subunit 2)
- CCT3 (chaperonin containing TCP1 subunit 3)
- CCT4 (chaperonin containing TCP1 subunit 4)
- CCT5 (chaperonin containing TCP1 subunit 5)
- CCT6A (chaperonin containing TCP1 subunit 6A)
- CCT6B (chaperonin containing TCP1 subunit 6B)
- CCT7 (chaperonin containing TCP1 subunit 7)
- CCT8 (chaperonin containing TCP1 subunit 8)
- CD274 (CD274 molecule)
- CRTC2 (CREB regulated transcription coactivator 2)
- DNAJA1 (DnaJ heat shock protein family (Hsp40) member A1)
- DNAJC17 (DnaJ heat shock protein family (Hsp40) member C17)
- HRH2 (histamine receptor H2)
- HSPA5 (heat shock protein family A (Hsp70) member 5)
- LRP6 (LDL receptor related protein 6)
- MEP1B (meprin A subunit beta)
- MTMR12 (myotubularin related protein 12)
- NRP1 (neuropilin 1)
- PTPRG (protein tyrosine phosphatase receptor type G)
- SLC15A2 (solute carrier family 15 member 2)
- SLC17A3 (solute carrier family 17 member 3)
- SLC22A3 (solute carrier family 22 member 3)
- SLC22A5 (solute carrier family 22 member 5)
- SLC75A1 (solute carrier family 75 member 1)
- SLC7A8 (solute carrier family 7 member 8)
- TCP1 (t-complex 1)
- TLR2 (toll like receptor 2)
- TRIP4 (thyroid hormone receptor interactor 4)
